Organism: Homo sapiens
Source: Enrichr library GeDiPNet 2023
Set type: genes associated with a disease
Resource: http://gedipnet.bicnirrh.res.in/

Genes (814):
AAAS, ABCC4, ABCC6, ABCC8, ABCG5, ABO, ABR, ACE, ACHE, ACRBP, ACSL4, ACSM3, ADAM28, ADAM9, ADAMTS8, ADGRG1, ADI1, ADNP, ADRB2, AFG2A, AFM, AGMO, AGR2, AHCYL2, AHR,
AKAP13, AKR1C3, AKT1, ALAD, ALDH1A2, ALOX12B, ALOX5, ALOXE3, AMACR, ANKRD44, ANKRD44-IT1, ANTXR2, ANXA1, ANXA3, ANXA4, AOX1, APC, APEX1, APOLD1, APPL2, AR, ARG2, ARHGAP6, ARHGEF5, ARID1A,
ARID2, ARID4A, ARL6IP1, ARMC2, ASH1L, ASZ1, ATAD3A, ATAT1, ATF3, ATM, ATP10A, ATP7B, ATR, ATXN2, AURKA, AZGP1, B2M, B3GAT1, B4GALT4, BABAM1, BAD, BAP1, BARD1, BAX, BAZ2A,
BCAR1, BCAS1, BCL2, BCL2L11, BGLAP, BIRC5, BLTP3A, BMP7, BMPR1A, BMPR1B, BNIP3, BOLL, BRAF, BRCA1, BRCA2, BRD4, BRIP1, BRPF1, C10orf90, CACNA2D3, CALCA, CALR, CAMKK2, CAMTA1, CAPNS1,
CASC19, CASC8, CASP8, CASP9, CASZ1, CAV1, CAV2, CBR1, CBX1, CCAT2, CCHCR1, CCND1, CCND2, CCNH, CD276, CD9, CDC27, CDCA7, CDH1, CDH12, CDH13, CDK12, CDK2AP2, CDKN1A, CDKN1B,
CDKN2B-AS1, CELF2, CELSR1, CENPF, CFAP161, CHD1, CHD3, CHD6, CHD7, CHEK2, CHST14, CIZ1, CLDN3, CLDN7, CLDN9, CLIC4, CLPTM1L, CLU, CNN3, CNOT3, COL15A1, COL23A1, COL5A1, COL5A3, COMT,
CPNE3, CRACD, CREB3L4, CREBBP, CREG1, CRYAB, CRYL1, CSMD1, CSRP1, CST1, CST6, CTBP2, CTNNB1, CTNNBL1, CTSB, CTSD, CUL3, CX3CL1, CXCL12, CXCL8, CYP11B2, CYP17A1, CYP19A1, CYP1A1, CYP1B1,
CYP2A6, CYP2C18, CYP2C19, CYP2E1, CYP3A4, CYP3A43, CYP3A5, CYP7B1, DAB2IP, DAG1, DCAF6, DCXR, DDR1, DEFB1, DEGS1, DENND4B, DGKK, DHDH, DHX30, DIABLO, DLGAP2, DNAH5, DNAJC10, DNAJC3, DNASE1L2,
DNM2, DNMT1, DNMT3B, DOCK2, DUBR, EAF2, EBF2, EEFSEC, EFEMP2, EGF, EGFR, EGR1, EHBP1, EHF, EHHADH, EI24, EIF2AK2, EIF3A, EIF3H, ELAC2, EMP1, EMP3, EMSY, ENPP5, EPCAM,
EPHB2, EPHX1, EPS8L3, ERBB2, ERBB3, ERCC2, ERF, ERG, ERP29, ERP44, ESR1, ESR2, ETV1, ETV3, ETV4, ETV5, EWSR1, EZH2, EZR, F13A1, FAF2, FARP2, FASLG, FBLN1, FBLN5,
FBRSL1, FBXO44, FERMT2, FGF10, FGF2, FGFR2, FGFR4, FHIT, FOLH1, FOXA1, FOXA3, FOXC1, FOXO1, FOXP4, FRY, FSHR, GABRG3, GADD45A, GALNT3, GATA2-AS1, GBA1LP, GCNT1, GDF15, GDF7, GGT1,
GHR, GJA1, GLB1, GNG5, GNMT, GOLGA4, GOLPH3L, GPX3, GRB7, GREB1, GREM1, GRHL1, GRHPR, GRM7, GRPR, GSK3B, GSR, GSTA1, GSTCD, GSTK1, GSTM1, GSTM3, GSTO1, GSTP1, GSTT1,
GUCD1, H2BC8, H4C8, HAO1, HARS1, HAUS6, HBG1, HBG2, HDAC6, HERPUD1, HIF1A, HLA-B, HLA-DOA, HMGB2, HMGN5, HMOX1, HNF1B, HNRNPH1, HOXB13, HOXB9, HOXD3, HPGD, HPN, HRAS, HSBP1P2,
HSD17B1, HSD17B3, HSD3B1, HSD3B2, HSP90AB1, HSP90B1, HSPA1A, HTR3B, ICAM1, IDH1, IGF1, IGF2R, IGFBP3, IGFBP6, IGFBP7, IGSF5, IK, IL10, IL16, IL17RC, IL17RD, IL18, IL1RN, IL2, IL24,
IL27, IL6, IL6ST, INCENP, INS, INTS4, IRAK4, IRS1, ITGB3, ITGB7, ITGB8, ITPR1, ITSN1, ITSN2, IVNS1ABP, JADE2, JAK1, JAK2, JAZF1, JMJD6, JUP, KAT6A, KCND3, KCNH1, KCNN3,
KDELR1, KDM2A, KDM3B, KDM6A, KEAP1, KLF15, KLF6, KLK15, KLK2, KLK3, KLK5, KLKP1, KMT2A, KMT2C, KMT2D, KNL1, KRAS, KRT8, LAMB1, LAMB2, LAMC1, LARP4B, LCE2B, LDAH, LDHB,
LEP, LIFR, LINC00299, LINC00595, LINC01169, LINC01496, LINC02055, LINC03103, LITAF, LMTK2, LPAR1, LPL, LRP1B, LRP2, LSAMP, LZTS1, M6PR, MACIR, MAD1L1, MAGED1, MAP2K1, MAP3K1, MAP3K7, MAPK3, MARCHF8,
MATN4, MBD1, MBD2, MBNL1, MBTPS1, MC2R, MDM2, MDM4, MECOM, MED12, MEIS1-AS3, MET, MGA, MIF, MIR106A, MIR21, MIR4435-2HG, MLH1, MLPH, MME, MMP13, MMP14, MMP9, MOB2, MOB3B,
MPO, MRE11, MS4A5, MSH3, MSMB, MSR1, MT2A, MTAP, MTHFR, MTX1, MUC4, MUTYH, MXI1, MYBBP1A, MYC, MYCL, MYH14, MYO6, MYO9B, NAALADL2, NAB2, NAGK, NAGLU, NAT1, NAT2,
NBN, NCOA1, NCOA2, NCOA3, NCOA7, NCOR1, NDRG1, NDST2, NDST4, NEAT1, NECTIN2, NEDD9, NEK10, NFE2L2, NFIC, NGFR, NIPAL3, NKX3-1, NOL8, NOS3, NOX3, NPPA, NPR3, NQO1, NR3C1,
NRP1, NUCB2, NUMBL, OACYLP, OGG1, OLFM1, ONECUT2, P4HB, PAK6, PALB2, PAQR4, PARD3, PARP1, PATJ, PAWR, PAX6, PAX9, PCAT1, PCAT19, PCDH11Y, PCDH8, PCDHA1, PCDHA2, PCDHA3, PCDHA4,
PCDHA5, PCDHA6, PCDHA7, PCDHGA1, PCDHGA2, PDE4D, PDHA1, PDIA3, PDLIM5, PDP1, PDS5A, PDZK1, PDZK1IP1, PENK, PEX14, PGAM2, PGRMC1, PHGDH, PHLPP2, PIGP, PIK3CA, PIK3CB, PIK3CD, PIK3R1, PIK3R2,
PITX3, PKD1L3, PKN2-AS1, PKNOX2, PKP3, PLAU, PLAUR, PLCL1, PLEK2, PLPP4, PML, PMS1, PODXL, POLK, PON1, POU2F2, POU5F1B, PPARA, PPFIBP2, PPL, PPP2R2A, PPP3CA, PRDX2, PRKACB, PRKCI,
PRKCZ, PRKDC, PRNCR1, PRNP, PRRX1, PRSS8, PSCA, PSMC3IP, PTEN, PTGFRN, PTGS2, PTHLH, PTPRC, PTPRK, PTPRS, PTRH2, PVR, PYHIN1, RAB4B, RAD23B, RAD50, RAD51, RAD51B, RAD51C, RAD51D,
RAG1, RALBP1, RALY, RASA1, RASD1, RASSF3, RB1, REC8, RFK, RFX6, RFX7, RGMB, RGS17, RLIM, RLN2, RMST, RN7SKP114, RNASE4, RNASEL, RNF130, RNF31, RNF43, RNLS, RNU6-148P, RNU6-456P,
RNU6-491P, ROBO1, ROBO2, RPGR, RPL10, RPL11, RPL12, RPN2, RPRD2, RPS19, RRAS, RUNX1, RXRA, SACK1F, SAMD9, SCHLAP1, SDF2L1, SELENOP, SELENOS, SENP6, SERINC3, SERPINA3, SERPINB10, SERPINE1, SERPINF1,
SESN3, SETD2, SETDB1, SF3B1, SH2B3, SHBG, SHROOM2, SIDT1, SIL1, SIRT1, SIX1, SLC12A2, SLC22A3, SLC26A4, SLC31A1, SLC39A1, SLC4A2, SLC52A3, SLC5A5, SLC7A1, SLCO2A1, SMARCA1, SMARCAD1, SNED1, SOD2,
SOX2, SP5, SPATA18, SPATA6L, SPEN, SPINK1, SPINK5, SPINT2, SPOCK1, SPON2, SPOP, SRA1, SRD5A1, SRD5A2, SSBP2, SSR2, SSX2, ST14, STAB2, STARD10, STARD3, STAT3, STAT6, STEAP4, STMN1,
SUCLG2, SUGCT, SULT1A1, SULT1E1, SULT2A1, SULT2B1, SUN2, SURF4, TAF1L, TANC1, TAP1, TBC1D2, TBL1XR1, TBX1, TBX3, TBXAS1, TCEAL7, TCF4, TCF7L2, TCN2, TCP1, TERC, TERT, TET2, TGFA,
TGFB1, TGFBR2, THADA, THYN1, TIMP4, TIRAP, TJP3, TLR4, TLR5, TLR6, TMEFF2, TMF1, TMOD1, TMPRSS2, TMSB4X, TNFRSF10A, TNFRSF21, TNFSF10, TNRC6B, TNS3, TOM1L1, TOP2A, TOR1A, TP53, TPBG,
TPD52, TPD52L1, TPP1, TPT1, TRAF1, TRIM31, TRIM8, TRPM4, TSHZ1, TSPOAP1-AS1, TST, TTC28, TTC28-AS1, TTC7A, TTC9C, TUBA1C, TXNDC5, TXNRD2, TYMS, U2AF1, UCK2, UCP3, UGT2B15, UGT2B17, UMPS,
UNC13D, USHBP1, USO1, USP28, USP7, UXT, VAMP8, VAV3, VCP, VDR, VEGFA, VIM, VIP, VPS52, VPS53, WAC, WASF3, WDPCP, WNT10B, WNT4, XAGE3, XPO1, XRCC1, ZBED1, ZBTB16,
ZBTB20, ZBTB38, ZBTB7A, ZFAND5, ZFHX3, ZFP36L2, ZGPAT, ZIC2, ZMIZ1-AS1, ZMYM3, ZNF160, ZNF292, ZNF385D, ZNF652

Set: Prostate Cancer
